Myocytes Cardiac
Mus musculus, miEAA, miRWalk Organs mature

microRNAs (13):
mmu-miR-206-3p, mmu-miR-208a-3p, mmu-miR-130a-3p, mmu-miR-16-5p, mmu-miR-320-3p, mmu-miR-21a-5p, mmu-miR-133a-3p, mmu-miR-322-5p, mmu-miR-494-3p, mmu-miR-15b-5p, mmu-miR-195a-5p, mmu-miR-138-5p, mmu-miR-1a-3p
